microRNA set: Malt lymphoma
Species: Homo sapiens
Database: miEAA, MNDR precursor

microRNAs (1):
- hsa-mir-155
